IGF2BP3
Homo sapiens, Enrichr library huMAP

Set type: proteins that physically interact with the named protein or belong to its complex
Resource: http://proteincomplexes.org/

Genes (14):
DDX21, DDX27, DKC1, EBNA1BP2, G3BP1, GNL3, MYBBP1A, REXO4, RPL3, RPS3A, RPS8, RPS9, SND1, STAU2
